synapse maturation
Homo sapiens, Gene Ontology annotations

The process that organizes a synapse so that it attains its fully functional state. Synaptic maturation plays a critical role in the establishment of effective synaptic connections in early development.

Identifier: GO:0060074
Synonyms: synaptic maturation
Parent terms: is a developmental maturation; is a synapse organization; part of nervous system development
Child terms with annotated genes: protein-containing complex assembly involved in synapse maturation (1)
Aspect: biological process
Evidence codes: IBA biological aspect of ancestor; IEA electronic annotation; ISS sequence or structural similarity

Genes annotated directly (7):
- BCAN (brevican): involved in, IEA
- CX3CR1 (C-X3-C motif chemokine receptor 1): involved in, ISS (part of central nervous system maturation); IEA
- IGSF21 (immunoglobin superfamily member 21): involved in, ISS; IEA
- LNX1 (ligand of numb-protein X 1): involved in, IEA
- PFN1 (profilin 1): involved in, IEA
- PTEN (phosphatase and tensin homolog): involved in, ISS
- SHANK1 (SH3 and multiple ankyrin repeat domains 1): involved in, ISS; IEA

Genes annotated directly: involved in, IBA; IEA (5):
PALM, SEZ6, SEZ6L, SEZ6L2, SYBU

Further genes annotated to more specific terms (1):
- NRXN1 (neurexin 1)
